Organism: Rattus norvegicus
Source: Gene Ontology annotations
Aspect: molecular function
Evidence codes: IEA electronic annotation; IPI physical interaction; ISO sequence orthology

Genes annotated directly (4):
- Cd34 (CD34 molecule): enables, ISO
- Gns (glucosamine (N-acetyl)-6-sulfatase): enables, IPI with PubChem_Compound:160936 PMID:3161730
- Rcc1 (regulator of chromosome condensation 1): enables, IEA; ISO
- Smad4 (SMAD family member 4): enables, IEA; ISO

GO term: sulfate binding
Binding to sulfate, SO4(2-), a negatively charged small molecule.
Identifier: GO:0043199
Parent terms: is a anion binding; is a sulfur compound binding
